otosclerosis 11
Mus musculus, Alliance of Genome Resources disease annotations

An otosclerosis that is characterized by onset of progressive hearing loss in the second to third decade of life and that has material basis in the locus associated with Forkhead Box L1 gene (FOXL1) on chromosome 16q24.

Identifier: DOID:0060928
Synonyms: OTSC11
Parent terms: is a otosclerosis
Evidence codes: IEA electronic annotation

Associated genes (1):
- Foxl1 (forkhead box L1): implicated via orthology, IEA based on FOXL1 (Hsa)
